Pathway: histone modification pathway
Species: Rattus norvegicus
Database: Rat Genome Database Pathway Ontology annotations
Description: The tails of histone proteins are subject to a wide array of modifications of which methylation and acetylation have been more thoroughly documented. The modified residues are recognized by particular proteins or readers, in turn acting upon their targets. The modifications are rendered reversible by the enzymes that carry out the reaction in the opposite direction, also referred to as erasers.
Identifier: PW:0001338
Parent terms: is a chromatin modification pathway; part of S-adenosylmethionine homeostasis pathway
Evidence codes: ISO sequence orthology

Genes annotated directly (184):
- Kdm5d: ISO PMID:23200123
- Hdac10: ISO PMID:21151613
- H2az1: ISO PMID:24696452
- Kmt2a: ISO PMID:22663077; ISO PMID:23200123
- Jarid2 (jumonji and AT-rich interaction domain containing 2): ISO PMID:23473600; ISO PMID:24148750
- Kat2a: ISO PMID:21151613; ISO PMID:23642229
- Kat2b: ISO PMID:21151613
- Pcgf6: ISO PMID:23473600; ISO PMID:25065329
- Bap1: ISO PMID:24647359
- Ehmt2: ISO PMID:23200123; ISO PMID:23642229
- Chaf1a: ISO PMID:23288364
- Hdac5: ISO PMID:21151613
- Brd7: ISO PMID:24686119
- Hdac1: ISO PMID:21151613
- Setd2: ISO PMID:23200123
- Hat1: ISO PMID:21151613
- LOC100911617: ISO PMID:24583552
- Wdr82: ISO PMID:22663077
- Kdm4d: ISO PMID:23200123
- Cbx6: ISO PMID:23473600; ISO PMID:25065329
- Prdm9: ISO PMID:23200123
- Ash1l: ISO PMID:23200123
- Mcph1: ISO PMID:23642229
- Usp22: ISO PMID:24647359
- Uhrf1: ISO PMID:23642229; ISO PMID:24035451
- Dot1l: ISO PMID:23200123
- Tdrd3: ISO PMID:23211769; ISO PMID:24035451
- Nasp: ISO PMID:23288364
- Ezh1: ISO PMID:23473600; ISO PMID:24148750
- H3f3a: ISO PMID:24614311
- Cbx2: ISO PMID:23473600; ISO PMID:25065329
- Smyd2: ISO PMID:23200123
- Trim24: ISO PMID:23642229
- Paxip1: ISO PMID:22663077
- Smyd3: ISO PMID:23200123
- Carm1: ISO PMID:24583552
- Setdb1: ISO PMID:23200123
- Phc2: ISO PMID:23473600; ISO PMID:25065329
- Prdm2: ISO PMID:23200123
- Sirt5: ISO PMID:21151613
- Brf1: ISO PMID:23642229
- Prmt6: ISO PMID:24583552
- Cxxc1: ISO PMID:22663077
- Kmt2c: ISO PMID:22663077; ISO PMID:23200123
- Hdac11: ISO PMID:21151613
- Aebp2: ISO PMID:24148750
- Kdm3a: ISO PMID:23200123
- Pcgf5: ISO PMID:23473600; ISO PMID:25065329
- Pbrm1: ISO PMID:24686119
- Smyd1: ISO PMID:23200123
- Nap1l1: ISO PMID:23288364
- Prmt7: ISO PMID:24583552
- Tp53bp1: ISO PMID:23642229; ISO PMID:24035451
- Aplf: ISO PMID:23288364
- Cbx7: ISO PMID:23473600; ISO PMID:25065329
- Hdac2: ISO PMID:21151613
- Smarca4: ISO PMID:24686119
- Rbbp4: ISO PMID:23473600; ISO PMID:24148750
- Brdt: ISO PMID:24686119
- Kmt5a: ISO PMID:23200123
- Ring1: ISO PMID:23473600; ISO PMID:25065329
- Kdm3b: ISO PMID:23200123
- Ssrp1: ISO PMID:23288364
- Brd3: ISO PMID:24686119
- Hdac8: ISO PMID:21151613
- Suv39h2: ISO PMID:23200123
- Kdm4a: ISO PMID:23200123; ISO PMID:23642229; ISO PMID:24035451
- Pagr1: ISO PMID:22663077
- Wdr5 (WD repeat domain 5): ISO PMID:22663077; ISO PMID:23642229
- Dpy30: ISO PMID:22663077
- Sirt4: ISO PMID:21151613
- Men1: ISO PMID:22663077
- Chaf1b: ISO PMID:23288364
- Phf19: ISO PMID:23473600; ISO PMID:23642229; ISO PMID:24035451; 1 more
- Hdac3: ISO PMID:21151613
- Phf2: ISO PMID:23200123
- Trim33: ISO PMID:23642229; ISO PMID:24686119
- Cbx5: ISO PMID:23642229
- Uty: ISO PMID:22663077; ISO PMID:23200123
- Prmt2: ISO PMID:24583552
- Prmt5: ISO PMID:24583552
- Macroh2a2: ISO PMID:24696452
- Nsd1: ISO PMID:23200123
- Hira: ISO PMID:23288364
- Asf1a: ISO PMID:23288364
- Hdac6: ISO PMID:21151613
- Suv39h1: ISO PMID:23200123
- Prdm6: ISO PMID:23200123
- Supt16h: ISO PMID:23288364
- Kdm1a: ISO PMID:23200123
- Sgf29: ISO PMID:23642229; ISO PMID:24035451
- Kat7: ISO PMID:21151613
- Macroh2a1: ISO PMID:24696452
- Usp21: ISO PMID:24647359
- Phf1: ISO PMID:23473600; ISO PMID:23642229; ISO PMID:24035451; 1 more
- Rag2: ISO PMID:23642229
- Eed: ISO PMID:23473600; ISO PMID:24148750
- Kdm2a: ISO PMID:23200123
- Mdc1: ISO PMID:23642229
- Nsd3: ISO PMID:23200123
- Kat6b: ISO PMID:21151613
- Setd7: ISO PMID:23200123
- Kdm7a: ISO PMID:23200123
- Rnf2: ISO PMID:23473600; ISO PMID:25065329
- Mtf2: ISO PMID:23473600; ISO PMID:24148750
- Bptf: ISO PMID:23642229; ISO PMID:24686119
- Kdm5a: ISO PMID:23200123
- Kat5: ISO PMID:21151613
- Sirt1: ISO PMID:21151613
- Ash2l: ISO PMID:22663077
- Cbx8: ISO PMID:23473600; ISO PMID:25065329
- Kdm6b: ISO PMID:23200123
- Taf1: ISO PMID:23642229; ISO PMID:24686119
- Bmi1: ISO PMID:23473600; ISO PMID:25065329
- Jmjd1c: ISO PMID:23200123
- Brd4: ISO PMID:24686119
- Kdm8: ISO PMID:23200123
- Rbbp5: ISO PMID:22663077
- Mysm1: ISO PMID:24647359
- Cbx4: ISO PMID:23473600; ISO PMID:25065329
- Brd2: ISO PMID:24686119
- Ezh2: ISO PMID:23200123; ISO PMID:23473600; ISO PMID:24148750
- Orc1: ISO PMID:23642229
- Rbbp7: ISO PMID:23473600; ISO PMID:24148750
- Smarca2: ISO PMID:24686119
- Sirt7: ISO PMID:21151613
- Prdm16: ISO PMID:23200123
- Usp44: ISO PMID:24647359
- Kdm5b: ISO PMID:23200123
- Kmt5b: ISO PMID:23200123
- Pcgf3: ISO PMID:23473600; ISO PMID:25065329
- Ncoa6: ISO PMID:22663077
- Hdac7: ISO PMID:21151613
- Phf8 (PHD finger protein 8): ISO PMID:23200123
- Kdm5c (lysine demethylase 5C): ISO PMID:23200123
- Phc1: ISO PMID:23473600; ISO PMID:25065329
- Ywhaz: ISO PMID:23642229
- Phc3: ISO PMID:23473600; ISO PMID:25065329
- Sirt3: ISO PMID:21151613
- Hdac9: ISO PMID:21151613
- Kmt2e: ISO PMID:23200123
- Suv39h1-ps1: ISO PMID:23200123
- Kmt2b: ISO PMID:23200123
- Kdm2b: ISO PMID:23200123
- Prdm8: ISO PMID:23200123
- Brd1: ISO PMID:24686119
- Kdm4b: ISO PMID:23200123
- Chd1: ISO PMID:23642229
- Kdm6a: ISO PMID:22663077
- Pcgf1: ISO PMID:23473600; ISO PMID:25065329
- Setd1a: ISO PMID:22663077
- H2ax: ISO PMID:24614311
- Suz12: ISO PMID:23473600; ISO PMID:24148750
- Ehmt1 (euchromatic histone lysine methyltransferase 1): ISO PMID:23200123
- Sirt6 (sirtuin 6): ISO PMID:21151613
- Kmt2d: ISO PMID:22663077; ISO PMID:23200123
- Lbr: ISO PMID:24035451
- Crebbp: ISO PMID:21151613; ISO PMID:24686119
- Kdm4c: ISO PMID:23200123
- L3mbtl1: ISO PMID:23642229
- Kdm1b: ISO PMID:23200123
- Kat8: ISO PMID:21151613
- Dpf3: ISO PMID:23642229
- Kmt5c: ISO PMID:23200123
- Ing2: ISO PMID:23642229
- Hdac4: ISO PMID:21151613
- Asf1b: ISO PMID:23288364
- Daxx: ISO PMID:23288364
- Usp12: ISO PMID:24647359
- Usp16: ISO PMID:24647359
- Hcfc1: ISO PMID:22663077
- Pcgf2: ISO PMID:23473600
- Kat6a: ISO PMID:21151613
- Birc5: ISO PMID:23642229
- Spin1: ISO PMID:24035451
- Setd1b: ISO PMID:22663077
- Sirt2: ISO PMID:21151613
- Ep300: ISO PMID:21151613
- Kmt5al1: ISO PMID:23200123
- Prmt1: ISO PMID:24583552
- H3f3b: ISO PMID:24614311
- Usp3: ISO PMID:24647359
- Brcc3: ISO PMID:24647359
- Hjurp: ISO PMID:23288364
